Organism: Homo sapiens
Source: ChEA3 tissue library, skin
Content: genes co-expressed with the factor in samples of this tissue

Co-expressed genes (300):
C5AR2, SAG, ZNF556, CA5A, ZBTB8B, RP11-307A17.2, ZNF382, ZNF383, ZNF713, FCAR, AP4S1, TSLIG3C, SLC35E3, NPFFR1, ACBD7, KIR3DX1, FAM221A, RP11-169L17.3, MCF2L2, SSTR2, TCF23, RP11-286N22.8, FRRS1L, MEFV, ZNF774,
HAMP, ZNF665, MORN3, HCAR1, CATSPERG, SCIMP, CFAP92, RP5-1000K24.2, CHRNA7, EYS, MRPS17P1, PPP5D1P, NIBAN3, RPS6KA5, ZNF785, ZNF554, MPLKIP, CEACAM22P, TMEM213, OLA1P3, NCMAP, GTF2IRD2, PTCHD1, PRR19, GALR1,
DACT3, RASGRP3, CTRC, FAM227A, SPIB, CRX, ATP1A4, CTD-2521M24.4, ZNF169, CHST6, CTCFL, F2RL3, GEMIN6, TOGARAM2, KLB, FFAR4, WDR31, SLC28A2, AC073065.3, C2orf81, ASB18, SLC60A2, CYP1A2, CTC-281F24.3, KIF6,
NLRP12, ZNF674, RP11-586D19.1, RP11-153M7.3, PTGES3L, SMIM31, NUGGC, ZNF844, PDZD7, ZNF766, TRIM73, PKD1L2, A1BG, WHAMMP2, ABHD1, TPTE2P2, LRRC57, SPATA6L, RP11-44F14.1, TMC2, C4orf36, ADGRD2, ZNF891, BCL2L15, HINFP,
PSPN, MOBP, SLC26A8, LINC02898, GLIPR1L2, MYT1L, ZNF829, TERB1, ZBTB8A, SCN3B, ZBTB25, TMEM236, C2orf92, LRRC74B, SLC11A1, ZNF506, HTRA4, PDE6A, UNC13C, NMNAT1, FBXL18, CLNK, MGAT4C, CFAP97D1, AC110926.4,
PCDHA4, RIMS2, PDE4C, DHODH, RP11-583F2.1, IL12RB1, RHBG, USHBP1, CRYBB2P1, CDC20B, CCDC198, TMEM266, PTGR2, RP11-77H9.1, CDKL5, SLC27A5, IZUMO2, LDHAL6CP, AC016712.1, AC156455.2, BEND2, GPR82, KCNG4, STRC, PLEKHD1,
IYD, ZNF8, ST18, CACNG8, RASGRP4, ART4, SCAI, BCL2L14, P2RX5-TAX1BP3, SLC14A2, GFI1B, RGR, ADH4, SLC36A2, TLCD2, ZKSCAN3, OR51E2, NKAP, L2HGDH, MTFMT, SLC52A1, COL28A1, METTL2B, HYPK, SCAND2P,
RP11-124D2.7, ZDHHC24, KCNA7, CNKSR3, KCNK3, MAPT, OLA1P2, SPMIP5, BCAS4, EFCAB3, AKAP5, RP11-15G8.1, SLC25A16, AP006285.1, AP006285.2, CCDC30, SYT5, ZNF101, SV2C, ANKRD62, CTB-134H23.3, SLC19A3, TMEM192, DGKB, SVOP,
RNF125, ZFP14, LY9, YWHAQP5, USP8, ACSM2B, CLN3, TMEM78, EFCAB12, CATSPERB, LRTOMT, LRRD1, CFAP74, ZNF726, LILRA6, FAM9C, KLRD1, RBM22P2, CHST12, TRIM58, ABCC6, ZNF154, PDCD6IPP2, NR5A2, ADGRG2,
SULT2A1, LILRB1, ADAMTSL3, TTC16, TMEM116, PGM5P2, XKR9, RPLP0P2, WNT9B, LAIR1, DRAXIN, MTCO1P25, CAPS, ZNF37BP, GRM6, FBXO24, KLHL33, SEPTIN14, NEK5, FAM153CP, GABPB2, FAM74A4, RP11-1016B18.1, ZNF660, ZNF716,
RP11-58E21.1, ASB3, SLC5A5, RP11-455G16.1, NPAP1, LYRM7, CD300LG, MRO, DAPK2, CIBAR1P2, ZIM3, EFCAB11, ADAM29, SPIRE2, ZNF431, ZNF26, SFXN2, ZNF345, CYSLTR1, HDIP1, SLFN12L, RP11-153I24.5, EML6, ABHD18, AGXT,
DIRAS2, XPNPEP3, SLC13A5, HMGB1P8, KCNV1, SPN, PSMG4, GYG2P1, CCDC62, KLRK1, ZNF19, CCDC122, CABP4, MBD5, ODF2L, SERPINA10, WDR97, ZNF765, LINC03042, AGBL4, TMEM145, EFCAB6, CREG2, ZNF843, ST8SIA5

Transcription factor: ZNF793 (zinc finger protein 793)
